Set: GOBP_ALDITOL_CATABOLIC_PROCESS
Species: Homo sapiens
Database: MSigDB 2026.2.Hs, GO biological process
Description: alditol catabolic process
Exact source: GO:0019405

Members (6):
- GK (glycerol kinase)
- GK2 (glycerol kinase 2)
- GK5 (glycerol kinase 5)
- GPD2 (glycerol-3-phosphate dehydrogenase 2)
- SORD (sorbitol dehydrogenase)
- TKFC (triokinase and FMN cyclase)
